autosomal recessive nonsyndromic deafness 70
Caenorhabditis elegans, Alliance of Genome Resources disease annotations

An autosomal recessive nonsyndromic deafness that has material basis in mutation in the PNPT1 gene on chromosome 2p16.

Identifier: DOID:0110521
Synonyms: autosomal recessive deafness 70; autosomal recessive deafness 70, with or without adult-onset neurodegeneration; AUTOSOMAL RECESSIVE NONSYNDROMIC HEARING LOSS 70; DFNB70
Parent terms: is a autosomal recessive nonsyndromic deafness
Evidence codes: IEA electronic annotation

Associated genes (1):
- pnpt-1 (polyribonucleotide nucleotidyltransferase): implicated via orthology, IEA based on PNPT1 (Hsa)
